GO term: 5'-3' DNA helicase activity
Species: Dictyostelium discoideum
Database: Gene Ontology annotations
Description: Unwinding a DNA helix in the 5' to 3' direction, driven by ATP hydrolysis.
Identifier: GO:0043139
Synonyms: 5' to 3' DNA helicase activity; ATP-dependent 5' to 3' DNA helicase activity; ATP-dependent 5'-3' DNA helicase activity
Parent terms: is a DNA helicase activity
Aspect: molecular function
Evidence codes: IBA biological aspect of ancestor; IDA direct assay; IEA electronic annotation; ISS sequence or structural similarity

Genes annotated directly (9):
- DDB_G0274777 (DEAD/DEAH box helicase domain-containing protein): enables, IEA
- repD (transcription factor IIH component): enables, IEA; ISS; ISS PMID:9171087
- upf1 (regulator of nonsense transcripts 1): enables, IEA
- DDB_G0268430 (hypothetical protein): enables, IEA; IBA
- DDB_G0284689 (hypothetical protein): enables, IBA
- DDB_G0271732 (AN1-type zinc finger-containing protein): enables, IEA; ISS; IBA
- DDB_G0288209 (T7-like mitochondrial DNA helicase): enables, IDA PMID:30563453; IEA; ISS
- DDB_G0293212 (hypothetical protein): enables, IEA; IBA
- pif1 (DNA helicase): enables, IEA; IBA
